# programmed cell death in response to reactive oxygen species

Organism: Gallus gallus
Source: Gene Ontology annotations
Aspect: biological process
Evidence codes: IEA electronic annotation

Cell death resulting from activation of endogenous cellular processes and occurring as a result of a reactive oxygen species stimulus. Reactive oxygen species include singlet oxygen, superoxide, and oxygen free radicals.

Genes annotated directly (1):
- DFNB59 (deafness, autosomal recessive 59): involved in, IEA

Further genes annotated to more specific terms (2):
PDCD10 STK25

Identifier: GO:0097468
Synonyms: PCD in response to reactive oxygen species; reactive oxygen species-mediated PCD; reactive oxygen species-mediated programmed cell death
Parent terms: is a programmed cell death; part of cellular response to reactive oxygen species
Child terms with annotated genes: hydrogen peroxide-mediated programmed cell death (2)
